# HIR complex

Organism: Sus scrofa
Source: Gene Ontology annotations
Aspect: cellular component
Evidence codes: IBA biological aspect of ancestor; IEA electronic annotation

A protein complex proposed to be involved in replication-independent nucleosome assembly, by promoting histone deposition onto DNA. For example, in Saccharomyces, the complex contains Hir1p, Hir2p, Hir3p, and Hpc2p.

Genes annotated directly (3):
- UBN1 (ubinuclein 1): part of, IEA
- HIRA (histone cell cycle regulator): part of, IBA; IEA
- UBN2 (ubinuclein 2): part of, IEA

Identifier: GO:0000417
Synonyms: HIRA complex
Parent terms: is a protein-containing complex
